Organism: Homo sapiens
Source: Enrichr library PFOCR Pathways 2023
Set type: genes read from a pathway figure of a published paper
Resource: https://pfocr.wikipathways.org/

Genes (11):
PLP2, GSK3B, TSC1, MTOR, RHEB, PDK1, PTEN, SIRT1, HIF1A, TBC1D7, TSC2

Set: PMC7177523 F2
Study: PMC7177523
